Relations of Homo sapiens ANKRD31 in curated interaction databases, through Pathway Commons

ANKRD31 interacts with CDK11A (IntAct/BioGRID) [PMID 32707033]; DVL2 (BioGRID) [PMID 34299191]; H2AC12 (IntAct/BioGRID) [PMID 30021884]; HMGN2 (IntAct/BioGRID) [PMID 30021884]; UCHL1 (BioGRID) [PMID 32120844].